GO term: protein-containing complex assembly involved in synapse maturation
Species: Homo sapiens
Database: Gene Ontology annotations
Description: The aggregation, arrangement and bonding together of a set of components to form a protein complex that contributes to synapse maturation.
Identifier: GO:0090126
Parent terms: is a protein-containing complex assembly; part of synapse maturation
Aspect: biological process
Evidence codes: ISS sequence or structural similarity

Genes annotated directly (1):
- NRXN1 (neurexin 1): involved in, ISS
